# snorna metabolic process

Organism: Homo sapiens
Source: Harmonizome dataset GO Biological Process Annotations 2015
Set type: biological process

The chemical reactions and pathways involving snoRNA, small nucleolar RNA, any of a class of small RNAs that are associated with the eukaryotic nucleus as components of small nucleolar ribonucleoproteins. They participate in the processing or modifications of many RNAs, mostly ribosomal RNAs (rRNAs) though snoRNAs are also known to target other classes of RNA, including spliceosomal RNAs, tRNAs, and mRNAs via a stretch of sequence that is complementary to a sequence in the targeted RNA. (Gene Ontology, GO_0016074)

Genes (5):
DKC1, EXOSC2, EXOSC3, FBL, NUDT16

Link: http://amigo.geneontology.org/amigo/term/GO:0016074
